Organism: Candida albicans SC5314
Source: Gene Ontology annotations
Aspect: biological process
Evidence codes: IEA electronic annotation

Genes annotated directly (1):
- BUB1 (protein kinase): acts upstream of or within, IEA

Further genes annotated to more specific terms (2):
CDC28 HRR25

GO term: regulation of homologous chromosome segregation
Any process that modulates the rate, frequency, or extent of homologous chromosome segregation, the cell cycle process in which replicated homologous chromosomes are organized and then physically separated and apportioned to two sets during the first division of the meiotic cell cycle. Each replicated chromosome, composed of two sister chromatids, aligns at the cell equator, paired with its homologous partner; this pairing off, referred to as synapsis, permits genetic recombination. One homolog (both sister chromatids) of each morphologic type goes into each of the resulting chromosome sets.
Identifier: GO:0060629
Parent terms: is a regulation of chromosome segregation; is a regulation of reproductive process
Regulates: regulates homologous chromosome segregation
Child terms with annotated genes: regulation of linear element assembly (2)
